Organism: Homo sapiens
Source: Harmonizome dataset DrugBank Drug Targets
Set type: drug
Association: protein-drug associations by manual literature curation
Measurement: association by literature curation

Genes (19):
ABCB11, ABCC2, ABCG2, ANXA1, CYP11A1, CYP17A1, CYP19A1, CYP1A1, CYP1B1, CYP2A6, CYP2B6, CYP2E1, CYP3A43, CYP3A7, CYP4A11, NOS2, NR0B1, NR3C1, SLCO1A2

Gene set: Dexamethasone
A fluorinated steroid that is 9-fluoropregna-1,4-diene substituted by hydroxy groups at positions 11, 17 and 21, a methyl group at position 16 and oxo groups at positions 3 and 20. It is a synthetic member of the class of glucocorticoids. (Chemical Entities of Biological Interest Ontology, CHEBI_41879)
Link: http://www.drugbank.ca/drugs/DB01234
